PMC5345933 F2a
Homo sapiens, Enrichr library PFOCR Pathways 2023

Study: PMC5345933
Set type: genes read from a pathway figure of a published paper
Resource: https://pfocr.wikipathways.org/

Genes (10):
- CDK2 (cyclin dependent kinase 2)
- CDK4 (cyclin dependent kinase 4)
- MYC (MYC proto-oncogene, bHLH transcription factor)
- ATM (ATM serine/threonine kinase)
- SMAD4 (SMAD family member 4)
- FOXO1 (forkhead box O1)
- E2F1 (E2F transcription factor 1)
- DHFR (dihydrofolate reductase)
- GSK3A (glycogen synthase kinase 3 alpha)
- FOXO3 (forkhead box O3)
